# Hcls1 (hematopoietic cell specific Lyn substrate 1)

Organism: Mus musculus
Source: RegNetwork

Targets (30):
Inpp5d Pld4 Tjp1 Lyn Fyn Nrros Dnm1l Nckap1l Dnm2 Fermt3 Tyrobp Il10ra Ncf2 Dnm3 Hax1 Syk Hs1bp3 Nfe2 BC013712 Gpsm3 Src Ncf4 Ptpn18 Snx20 Sash3
Cd53 Dnm1 Lck Rac2 Coro1a
